Organism: Mus musculus
Source: Gene Ontology annotations
Aspect: biological process
Evidence codes: IMP mutant phenotype

Genes annotated directly (1):
- Ascl1 (achaete-scute family bHLH transcription factor 1): acts upstream of or within, IMP (occurs in stomach glandular region epithelium; results in acquisition of features of neuroendocrine cell) PMID:18173746

GO term: stomach neuroendocrine cell differentiation
The process in which a relatively unspecialized cell acquires specialized features of a neuroendocrine cell of the stomach epithelium.
Identifier: GO:0061102
Parent terms: is a enteroendocrine cell differentiation; is a neuroendocrine cell differentiation; part of stomach development
